# cse

Organism: Homo sapiens
Source: Harmonizome dataset GeneRIF Biological Term Annotations
Set type: biological term
Association: gene-biological term associations from literature-supported statements describing functions of genes
Measurement: association by literature curation

Genes (14):
CBS, EGR1, NFE2L2, MIR21, RUNX3, TLR4, MMP2, CTH, NFKB1, CDKN1A, HMOX1, LTB4R2, MMP14, NEWENTRY
